GO term: granulocyte macrophage colony-stimulating factor receptor complex
Species: Mus musculus
Database: Gene Ontology annotations
Description: The heterodimeric receptor for granulocyte macrophage colony-stimulating factor.
Identifier: GO:0030526
Synonyms: GM-CSF receptor complex; granulocyte macrophage colony stimulating factor receptor complex
Parent terms: is a plasma membrane signaling receptor complex
Aspect: cellular component
Evidence codes: IEA electronic annotation; ISO sequence orthology

Genes annotated directly (5):
- Jak2 (Janus kinase 2): part of, IEA; ISO
- Csf2 (colony stimulating factor 2 (granulocyte-macrophage)): part of, IEA; ISO
- Csf2rb (colony stimulating factor 2 receptor, beta, low-affinity (granulocyte-macrophage)): part of, ISO
- Csf2ra (colony stimulating factor 2 receptor, alpha, low-affinity (granulocyte-macrophage)): part of, ISO
- Csf2rb2 (colony stimulating factor 2 receptor, beta 2, low-affinity (granulocyte-macrophage)): part of, ISO
